sterol binding
Candida dubliniensis CD36, Gene Ontology annotations

Binding to a sterol, a steroid containing a hydroxy group in the 3 position, closely related to cholestan-3-ol.

Identifier: GO:0032934
Parent terms: is a steroid binding
Aspect: molecular function
Evidence codes: IEA electronic annotation

Genes annotated directly (1):
- CD36_09260 (uncharacterized protein): enables, IEA
